Relations of Homo sapiens GABRA2 in MSigDB transcription factor motif sets, through Pathway Commons

GABRA2 has its expression controlled by FOXA1; FOXO4; GATA1; GATA6.